Saccharopolyspora erythraea: curated Gene Ontology annotations
Source: UniProt-GOA
Evidence codes: IDA direct assay; IMP mutant phenotype; TAS traceable author statement

erythronolide synthase activity (molecular function, GO:0047879)
- eryA (Erythronolide synthase EryA3): enables, IDA PMID:21095573

phosphopantetheine binding (molecular function, GO:0031177)
- eryA: enables, TAS PMID:17719492; enables, TAS PMID:16564177; enables, TAS PMID:16844787

macrolide biosynthetic process (biological process, GO:0033068)
- eryA: involved in, IMP PMID:21570406; involved in, IDA PMID:17328673; involved in, IDA PMID:21095573
